microRNA set: LZIC
Species: Homo sapiens
Database: miEAA, miRTarBase mature

microRNAs (133):
hsa-let-7b-5p, hsa-miR-101-3p, hsa-miR-106a-3p, hsa-miR-106a-5p, hsa-miR-106b-5p, hsa-miR-1200, hsa-miR-1231, hsa-miR-1236-3p, hsa-miR-1244, hsa-miR-1253, hsa-miR-129-5p, hsa-miR-130a-3p, hsa-miR-130b-3p, hsa-miR-142-5p, hsa-miR-144-3p, hsa-miR-154-5p, hsa-miR-17-5p, hsa-miR-182-5p, hsa-miR-1827, hsa-miR-186-5p, hsa-miR-187-3p, hsa-miR-197-3p, hsa-miR-19a-3p, hsa-miR-19b-3p, hsa-miR-20a-5p,
hsa-miR-20b-5p, hsa-miR-216b-5p, hsa-miR-29b-1-5p, hsa-miR-301a-3p, hsa-miR-301b-3p, hsa-miR-3120-5p, hsa-miR-3149, hsa-miR-3180-5p, hsa-miR-3185, hsa-miR-3187-3p, hsa-miR-325, hsa-miR-330-3p, hsa-miR-340-5p, hsa-miR-3609, hsa-miR-3663-5p, hsa-miR-3666, hsa-miR-3672, hsa-miR-3675-3p, hsa-miR-371a-5p, hsa-miR-371b-5p, hsa-miR-372-5p, hsa-miR-373-5p, hsa-miR-4264, hsa-miR-4293, hsa-miR-4295,
hsa-miR-4324, hsa-miR-4434, hsa-miR-4435, hsa-miR-4436b-5p, hsa-miR-4470, hsa-miR-450a-1-3p, hsa-miR-450b-5p, hsa-miR-4516, hsa-miR-4531, hsa-miR-454-3p, hsa-miR-455-3p, hsa-miR-4635, hsa-miR-4649-3p, hsa-miR-4684-5p, hsa-miR-4701-5p, hsa-miR-4716-5p, hsa-miR-4722-5p, hsa-miR-4747-5p, hsa-miR-4755-3p, hsa-miR-4762-5p, hsa-miR-4768-3p, hsa-miR-4768-5p, hsa-miR-4775, hsa-miR-4781-3p, hsa-miR-4786-5p,
hsa-miR-4796-3p, hsa-miR-4797-3p, hsa-miR-4802-3p, hsa-miR-518a-5p, hsa-miR-5196-5p, hsa-miR-519a-3p, hsa-miR-519b-3p, hsa-miR-519c-3p, hsa-miR-519d-3p, hsa-miR-520a-5p, hsa-miR-525-5p, hsa-miR-526b-3p, hsa-miR-527, hsa-miR-544b, hsa-miR-548ah-5p, hsa-miR-548c-3p, hsa-miR-548s, hsa-miR-551b-5p, hsa-miR-5589-3p, hsa-miR-5590-3p, hsa-miR-568, hsa-miR-5690, hsa-miR-5696, hsa-miR-5703, hsa-miR-579-3p,
hsa-miR-580-3p, hsa-miR-582-5p, hsa-miR-586, hsa-miR-588, hsa-miR-6131, hsa-miR-616-5p, hsa-miR-622, hsa-miR-6507-5p, hsa-miR-6515-3p, hsa-miR-664b-3p, hsa-miR-6770-5p, hsa-miR-6771-3p, hsa-miR-6808-5p, hsa-miR-6809-3p, hsa-miR-6817-3p, hsa-miR-6833-3p, hsa-miR-6835-3p, hsa-miR-6843-3p, hsa-miR-6844, hsa-miR-6848-3p, hsa-miR-6849-3p, hsa-miR-6864-3p, hsa-miR-6873-3p, hsa-miR-6888-3p, hsa-miR-6893-5p,
hsa-miR-7110-3p, hsa-miR-7160-5p, hsa-miR-769-5p, hsa-miR-8055, hsa-miR-890, hsa-miR-92a-1-5p, hsa-miR-93-5p, hsa-miR-940
